# α-CGRP-(8-37) (rat)

Organism: Homo sapiens
Source: Probes & Drugs

Targets (4):
- RAMP2 (receptor activity modifying protein 2): antagonist; biochemical pActivity 7.05
- RAMP3 (receptor activity modifying protein 3): antagonist; biochemical pActivity 8.3
- CALCRL (calcitonin receptor like receptor): antagonist; biochemical pActivity 8.55
- RAMP1 (receptor activity modifying protein 1): antagonist; biochemical pActivity 8.55
